Organism: Rattus norvegicus
Source: Gene Ontology annotations
Aspect: biological process
Evidence codes: ISO sequence orthology

Genes annotated directly (1):
- Cav3 (caveolin 3): acts upstream of or within, ISO

GO term: regulation of signal transduction by receptor internalization
Any process that modulates the frequency, rate or extent of signal transduction by the movement of a signaling receptor from the plasma membrane to the inside of the cell. Receptor internalization can have a positive or negative effect on a signaling pathway.
Identifier: GO:0038009
Synonyms: regulation of signaling pathway by receptor endocytosis
Parent terms: is a regulation of signal transduction; is a receptor internalization
